LIN37
Homo sapiens, Harmonizome dataset Pathway Commons Protein-Protein Interactions

lin-37 DREAM MuvB core complex component. This gene encodes a protein expressed in the eye. [provided by RefSeq, Jul 2008] (NCBI Entrez Gene Database, 55957)

Link: http://www.ncbi.nlm.nih.gov/gene/55957
Set type: interacting protein
Association: protein-protein associations from low-throughput or high-throughput protein-protein interaction data
Measurement: association by data aggregation

Genes (52):
- B2M (beta-2-microglobulin)
- CCNA2 (cyclin A2)
- CCNE2 (cyclin E2)
- CDK2 (cyclin dependent kinase 2)
- CSTB (cystatin B)
- DYRK1A (dual specificity tyrosine phosphorylation regulated kinase 1A)
- E2F4 (E2F transcription factor 4)
- E2F5 (E2F transcription factor 5)
- EIF4H (eukaryotic translation initiation factor 4H)
- GOLGA4 (golgin A4)
- GSTM3 (glutathione S-transferase mu 3)
- H4C6 (H4 clustered histone 6)
- HDAC3 (histone deacetylase 3)
- HNRNPA2B1 (heterogeneous nuclear ribonucleoprotein A2/B1)
- HSBP1 (heat shock factor binding protein 1)
- HSPA4 (heat shock protein family A (Hsp70) member 4)
- ISCU (iron-sulfur cluster assembly enzyme)
- L3MBTL2 (L3MBTL histone methyl-lysine binding protein 2)
- LIN52 (lin-52 DREAM MuvB core complex component)
- LIN54 (lin-54 DREAM MuvB core complex component)
- LIN9 (lin-9 DREAM MuvB core complex component)
- MYBL1 (MYB proto-oncogene like 1)
- MYBL2 (MYB proto-oncogene like 2)
- MYL11 (myosin light chain 11)
- MYL12A (myosin light chain 12A)
- NCOR1 (nuclear receptor corepressor 1)
- NPM1 (nucleophosmin 1)
- NRF1 (nuclear respiratory factor 1)
- NSFL1C (NSFL1 cofactor)
- PARK7 (Parkinsonism associated deglycase)
- PDAP1 (PDGFA associated protein 1)
- PRDX5 (peroxiredoxin 5)
- RB1 (RB transcriptional corepressor 1)
- RBBP4 (RB binding protein 4, chromatin remodeling factor)
- RBL1 (RB transcriptional corepressor like 1)
- RBL2 (RB transcriptional corepressor like 2)
- RPLP1 (ribosomal protein lateral stalk subunit P1)
- RPLP2 (ribosomal protein lateral stalk subunit P2)
- S100A7 (S100 calcium binding protein A7)
- SIN3A (SIN3 transcription regulator family member A)
- SLC4A2 (solute carrier family 4 member 2)
- SRP9 (signal recognition particle 9)
- SUMO2 (small ubiquitin like modifier 2)
- TBL1XR1 (TBL1X/Y related 1)
- TEX11 (testis expressed 11)
- TFDP1 (transcription factor Dp-1)
- TFDP2 (transcription factor Dp-2)
- TMLHE (trimethyllysine hydroxylase, epsilon)
- TMOD3 (tropomodulin 3)
- TSNAX (translin associated factor X)
- TUBB3 (tubulin beta 3 class III)
- UBC (ubiquitin C)
